Organism: Homo sapiens
Source: Harmonizome dataset DisGeNET Gene-Phenotype Associations
Set type: phenotype
Association: gene-phenotype associations curated from genetic association studies
Measurement: genetic association by data aggregation from genome-wide association and other genetic association studies

Genes (11):
ABL1, ANKRD11, CHD1, CNTNAP1, KCNK9, KMT2A, MAF, MAN1B1, POLA1, TRMT1, ZEB2

Gene list: Broad Eyebrow
Regional increase in the width (height) of the eyebrow. (Human Phenotype Ontology, HP_0011229)
Link: https://www.disgenet.org/browser/0/1/0/C1856121
